Set: PMC5588926-supp Gad.301937.117 Supplemental Table3.xls-S3 BC-LMSS-DOWN-Unnamed 1
Species: Homo sapiens
Database: Enrichr library Rummagene signatures
Study: PMC5588926
Set type: gene sets mined from supplementary tables of open-access papers
Resource: https://rummagene.com/

Labelled down (250):
COL4A1, ECM1, PSMB10, ACAT1, DNAJC3, ABHD14B, EIF4H, BLVRA, S100A3, RARRES2, PSG4, OLFML2A, HAT1, DNPEP, RHOC, PSMB8, SNRPF, SORT1, HRNR, AKR1A1, DKK1, NAXE, HADH, SRP72, GCN1,
CEACAM1, MATN3, CFB, SSB, CNDP2, COL12A1, MPST, RPS19, IFI30, MCAM, MYL12B, LUM, ARMC10, PREP, AP2B1, CSF2RA, SSBP1, DNPH1, PSG6, ABHD11, AFDN, RTCA, DCTN1, CSF2RB, JUP,
MATN2, GSTM1, EPS8L2, PSG3, L1CAM, CCS, CEACAM5, PPME1, ENPP1, LAYN, ECHS1, LOX, TBCD, IAH1, AFAP1L2, MMS19, GCSH, PEF1, CARS2, CHST3, PDIA4, CTBS, PUDP, FST, AP3D1,
CRIM1, DDAH1, UGP2, LRRC20, CEACAM7, AP1B1, EXOSC4, TGFB1, PSG9, DDX42, TPD52, LOXL4, EIF3D, PTPRG, NAPRT, RPIA, NAGLU, A2M, PLCB3, NHLRC2, GFUS, ATP6V1D, CSF1, CST7, PPP4C,
IRF3, HYI, PDAP1, MYH10, PSG1, CHST11, CAPN1, CTSH, THBS1, CTSS, COL6A3, TACSTD2, CCDC80, HMBS, GMDS, MAN2B1, ADAM15, FLNC, SAA1, SIAE, EIF2S1, DSP, MYO18A, PSG8, IDE,
NAAA, SEC22B, DPP7, UPP1, CEACAM6, EIF2S3, F3, IFIT3, EFEMP1, CDA, CLIC3, IGFBP7, HSPD1, CAVIN2, CMBL, HPSE, PPP1R14B, CCAR2, GTF2I, COL5A1, KCTD12, HSPB1, EXOSC6, SCYL1, CPNE1,
PSMG4, FIS1, MSLN, ISG15, PDLIM5, HIBADH, PDLIM1, NRP2, GSTM3, CNN2, FAT4, IFIT1B, HDAC2, CALB2, CUTA, STK24, NUP98, VAPA, HSPG2, LUC7L2, SND1, PIR, HTRA1, FAM3C, EIF2S2,
POLR2E, TAF9, MACROH2A1, CLU, GSTK1, PPT2, USP9X, ZC3HAV1L, SAA2, CAV1, CRYZL1, PSG7, PURB, EDIL3, CLEC3B, TPM4, AKR1B1, GSN, DHPS, SGSH, DMD, DDX3X, EIF5B, CEMIP, CBX1,
MYL12A, MOB1A, COMMD8, USP14, PSMG3, ACTBL2, UBA2, HDLBP, SNRNP70, TXNL1, ATL3, FLG2, GAS6, SERPINE1, ERO1A, NUP214, EXT2, DRG1, HIP1R, PRMT5, NENF, IFIT1, EIF4G1, RAD23A, TFPI2,
COPG2, SLC39A10, FBP1, UBE2H, GSTM5, EXOSC2, BLMH, PTPRF, COL14A1, PSMB9, ADAMTS15, ARHGAP1, ROCK2, ANXA4, CCN1, EIF2S3B, CREG1, FKBP2, GRHPR, CPOX, GANAB, LCN2, PPP2R5D, HDHD2, PLAT
